APTX
Homo sapiens, Harmonizome dataset Pathway Commons Protein-Protein Interactions

aprataxin. This gene encodes a member of the histidine triad (HIT) superfamily. The encoded protein may play a role in single-stranded DNA repair through its nucleotide-binding activity and its diadenosine polyphosphate hydrolase activity. Mutations in this gene have been associated with ataxia-ocular apraxia. Alternatively spliced transcript variants have been identified for this gene.[provided by RefSeq, Aug 2010] (NCBI Entrez Gene Database, 54840)

Link: http://www.ncbi.nlm.nih.gov/gene/54840
Set type: interacting protein
Association: protein-protein associations from low-throughput or high-throughput protein-protein interaction data
Measurement: association by data aggregation

Genes (158):
PRKCG ALYREF RPA1 RNMT LSM14B ARID3B RPL27A DIS3L2 RPS7 RFC1 DDB2 RPL26 FOXK1 RPS14 RPL38 TRMT61A THAP11 RPS26 LSM2 RPS23 MRPS23 ATF2 HNRNPA1 DDX5 C19orf53
RPS4X ZC3H15 XRCC4 XRCC1 RPL23A POLR3A POLR3F BANF1 NEDD8 DNAJC9 SMARCAL1 HNRNPDL DUS3L MSH2 MPG MSI2 MBP RPS8 RNASEH1 IMPDH2 PABPN1 UBC RTRAF HNRNPA0 RPL31
RPS13 SRP9 TRIM37 CEP350 RPS4Y1 HSPA8 RFC5 HNRNPA3 U2AF2 POLR1C HIVEP1 HNRNPA2B1 DDX21 ERI1 TOP1 POLG CIRBP H1-2 CALCOCO1 ZNF787 TFAM KIFC1 POLR3E SSBP1 SNRPD3
POLR2E MSH6 NUCLEOLIN ASF1A RBM39 HMGB2 H1-5 DAZAP1 RPL8 ZNF639 H1-10 LIG3 HP1BP3 RPS3A SUB1 HMGA2 HSPA9 RPL24 H1-0 RPS6 TIAL1 RPL35 MGME1 TSPYL2 RPS11
POLR3B PCBP1 PTBP1 HNRNPU POLR3C TIA1 SSRP1 HMGB1 CMAS HMGB3 PSIP1 RPL17 RFC3 SYT17 DDX1 POLB XRCC5 TP53 FBL RPL22 MORF4L2 XRCC6 RPS24 RFC2 ALKBH2
SSB SRP14 SYNE1 HSPA4 TRMT6 ARID3A PICK1 H1-4 PCBP2 LSM14A HMGA1 MSH3 MAP4 PARP1 RPS10 RPL23 RECQL SMARCA5 PRKDC RFC4 DDB1 H4C6 PNKP METTL17 MAPKBP1
RPS3 LYZ MRPS2 HNRNPAB MRPS9 CNTROB HNRNPD SUMO1
